Organism: Homo sapiens
Source: Harmonizome dataset COMPARTMENTS Curated Protein Localization Evidence Scores
Set type: cellular component
Association: protein-cellular component associations by integrating evidence from manual literature curation
Measurement: association by literature curation

Genes (7):
NPHS1, PODXL, IQGAP1, MAGI2, NPHS2, TRPC6, KIRREL2

Set: slit diaphragm
A specialized cell-cell junction found between the interdigitating foot processes of the glomerular epithelium (the podocytes) in the vertebrate kidney, which is adapted for facilitating glomerular filtration. (Gene Ontology, GO_0036057)
